Organism: Xenopus tropicalis
Source: Gene Ontology annotations
Aspect: biological process
Evidence codes: IBA biological aspect of ancestor

Genes annotated directly (1):
- fam120b (family with sequence similarity 120 member B): involved in, IBA

GO term: peroxisome proliferator activated receptor signaling pathway
A nuclear receptor-mediated signaling pathway initiated by a ligand binding to an intracellular peroxisome proliferator activated receptor (alpha, beta or gamma) of the nuclear receptor protein family, and ending with regulation of a downstream cellular process, e.g. transcription.
Identifier: GO:0035357
Synonyms: peroxisome proliferator activated receptor signalling pathway; peroxisome proliferator-activated receptor signaling pathway; PPAR signaling pathway
Parent terms: is a nuclear receptor-mediated signaling pathway
